cullin-RING ubiquitin ligase complex
Candidozyma auris, Gene Ontology annotations

Any ubiquitin ligase complex in which the catalytic core consists of a member of the cullin family and a RING domain protein; the core is associated with one or more additional proteins that confer substrate specificity.

Identifier: GO:0031461
Synonyms: CRL complex; cullin complex
Parent terms: is a ubiquitin ligase complex
Child terms with annotated genes: anaphase-promoting complex (7); SCF ubiquitin ligase complex (5); Cul4-RING E3 ubiquitin ligase complex (1)
Aspect: cellular component
Evidence codes: IEA electronic annotation

Genes annotated directly: part of, IEA (6):
B9J08_001897, B9J08_004782, CJI97_002480, CJI97_002558, CJI97_003486, CJI97_004670

Further genes annotated to more specific terms (11):
B9J08_000165, B9J08_001616, B9J08_002369, B9J08_002645, B9J08_002749, B9J08_002922, B9J08_003781, CJI97_002698, CJI97_003314, CJI97_004184, CJI97_004994
